Cell type: Somatotropes, Pituitary
Species: Homo sapiens
Database: singleCellBase
Subtypes: Somatotrope, lactotrope and thyrotrope adenomas
Papers: Transcriptome and methylome analysis reveals three cellular origins of pituitary tumors
Tissue: Pituitary

Markers, PMID 33168897 (1):
POU1F1
